Organism: Homo sapiens
Source: Harmonizome dataset HMDB Metabolites of Enzymes
Set type: metabolite
Association: protein-metabolite associations by manual literature curation
Measurement: association by literature curation

Genes (34):
- LIPE (lipase E, hormone sensitive type)
- SLC27A1 (solute carrier family 27 member 1)
- CPT1B (carnitine palmitoyltransferase 1B)
- MOGAT2 (monoacylglycerol O-acyltransferase 2)
- APOB (apolipoprotein B)
- MOGAT3 (monoacylglycerol O-acyltransferase 3)
- CETP (cholesteryl ester transfer protein)
- LIPG (lipase G, endothelial type)
- DGAT2 (diacylglycerol O-acyltransferase 2)
- P4HB (prolyl 4-hydroxylase subunit beta)
- APOC3 (apolipoprotein C3)
- CEL (carboxyl ester lipase)
- APOA1 (apolipoprotein A1)
- PNPLA3 (patatin like domain 3, 1-acylglycerol-3-phosphate O-acyltransferase)
- LPL (lipoprotein lipase)
- MOGAT1 (monoacylglycerol O-acyltransferase 1)
- LIPC (lipase C, hepatic type)
- DGAT1 (diacylglycerol O-acyltransferase 1)
- CES1 (carboxylesterase 1)
- MTTP (microsomal triglyceride transfer protein)
- CPT2 (carnitine palmitoyltransferase 2)
- PNLIPRP1 (pancreatic lipase related protein 1)
- PNPLA4 (patatin like domain 4, phospholipase and triacylglycerol lipase)
- LIPF (lipase F, gastric type)
- APOA5 (apolipoprotein A5)
- APOE (apolipoprotein E)
- CD36 (CD36 molecule (CD36 blood group))
- PLB1 (phospholipase B1)
- PNLIP (pancreatic lipase)
- CPT1A (carnitine palmitoyltransferase 1A)
- APOA4 (apolipoprotein A4)
- PNLIPRP2 (pancreatic lipase related protein 2 (gene/pseudogene))
- MGLL (monoglyceride lipase)
- LIPA (lipase A, lysosomal acid type)

Gene set: TG(20:3(5Z,8Z,11Z)/24:0/20:5(5Z,8Z,11Z,14Z,17Z))
Link: http://www.hmdb.ca/metabolites/HMDB50991
